Organism: Drosophila melanogaster
Source: FlyBase gene groups

Members (9):
- CG3045 (uncharacterized protein)
- CG34140 (uncharacterized protein)
- CG7849 (uncharacterized protein)
- Nop60B (Nucleolar protein at 60B)
- Pus1
- Pus10
- Pus7
- RluA-1
- RluA-2

Gene group: Pseudouridine synthases (PUS)
Identifier: FBgg0000823
Parent terms: subgroup of Intramolecular transferases (INTT)
